# U2-type catalytic step 2 spliceosome (GO:0071007)

Organism: Homo sapiens
Source: miEAA, GO Annotations indirect mature

microRNAs (609):
hsa-miR-548s hsa-miR-511-3p hsa-miR-148b-3p hsa-miR-519a-5p hsa-miR-4776-3p hsa-miR-4699-3p hsa-miR-1205 hsa-miR-503-5p hsa-miR-523-5p hsa-miR-4654 hsa-miR-3187-5p hsa-miR-6726-5p hsa-miR-7160-5p hsa-miR-1297 hsa-miR-455-3p hsa-miR-6783-3p hsa-miR-1233-3p hsa-miR-1206 hsa-miR-32-5p hsa-miR-122-5p hsa-miR-6727-3p hsa-miR-4433b-3p hsa-miR-148b-5p hsa-miR-519b-5p hsa-miR-1295b-5p
hsa-miR-6807-5p hsa-miR-196a-5p hsa-miR-548x-3p hsa-miR-4789-3p hsa-miR-126-5p hsa-miR-615-3p hsa-miR-1304-3p hsa-miR-548ak hsa-miR-4653-3p hsa-miR-4728-5p hsa-miR-4268 hsa-miR-6499-5p hsa-miR-1976 hsa-miR-3926 hsa-miR-502-5p hsa-miR-4683 hsa-miR-4640-5p hsa-miR-4738-3p hsa-miR-509-5p hsa-miR-6780a-5p hsa-miR-4524a-5p hsa-miR-3189-3p hsa-miR-338-5p hsa-miR-485-5p hsa-miR-6749-3p
hsa-miR-30a-5p hsa-miR-20a-5p hsa-miR-548ad-5p hsa-miR-8054 hsa-miR-548d-5p hsa-miR-6874-3p hsa-miR-603 hsa-miR-1270 hsa-miR-551b-5p hsa-miR-296-3p hsa-miR-4723-3p hsa-miR-3942-3p hsa-miR-26b-5p hsa-miR-4524b-5p hsa-miR-6855-5p hsa-miR-4470 hsa-miR-203a-5p hsa-miR-643 hsa-miR-649 hsa-miR-548ah-5p hsa-miR-92a-1-5p hsa-miR-6812-5p hsa-miR-98-5p hsa-miR-4793-3p hsa-miR-6736-5p
hsa-miR-4758-5p hsa-miR-518e-5p hsa-miR-6890-3p hsa-miR-940 hsa-miR-5011-5p hsa-miR-6721-5p hsa-miR-518d-5p hsa-miR-655-5p hsa-miR-3612 hsa-miR-744-5p hsa-miR-6720-5p hsa-miR-620 hsa-miR-4676-5p hsa-miR-6514-5p hsa-miR-182-5p hsa-miR-361-5p hsa-miR-218-2-3p hsa-miR-3913-5p hsa-miR-519c-5p hsa-miR-381-3p hsa-miR-155-5p hsa-miR-4318 hsa-miR-659-5p hsa-miR-505-3p hsa-miR-4777-5p
hsa-miR-1247-3p hsa-miR-3122 hsa-miR-4704-5p hsa-miR-24-3p hsa-miR-4701-3p hsa-miR-1912-3p hsa-miR-3613-3p hsa-miR-4677-3p hsa-miR-380-5p hsa-miR-548ay-5p hsa-miR-331-3p hsa-miR-3170 hsa-miR-8485 hsa-miR-1295b-3p hsa-miR-4284 hsa-miR-3127-3p hsa-miR-532-3p hsa-miR-26a-5p hsa-miR-4438 hsa-miR-25-3p hsa-miR-375-3p hsa-miR-6787-3p hsa-miR-3943 hsa-miR-4300 hsa-miR-16-5p
hsa-miR-548ba hsa-miR-2115-3p hsa-miR-6760-3p hsa-miR-1278 hsa-miR-383-3p hsa-miR-4722-5p hsa-miR-500a-5p hsa-miR-548k hsa-miR-4681 hsa-miR-6499-3p hsa-miR-6811-5p hsa-miR-376b-3p hsa-miR-3714 hsa-miR-20b-5p hsa-miR-548av-5p hsa-miR-6864-3p hsa-miR-195-5p hsa-miR-4277 hsa-miR-4418 hsa-miR-6737-5p hsa-miR-3674 hsa-miR-7106-3p hsa-miR-3672 hsa-miR-1269b hsa-miR-362-3p
hsa-miR-130b-5p hsa-miR-337-3p hsa-miR-3178 hsa-miR-330-3p hsa-miR-3614-3p hsa-miR-3074-3p hsa-miR-6746-5p hsa-miR-215-5p hsa-miR-4257 hsa-miR-1322 hsa-miR-921 hsa-miR-329-5p hsa-miR-548ag hsa-miR-500b-3p hsa-miR-4310 hsa-miR-6736-3p hsa-miR-6852-5p hsa-miR-424-3p hsa-miR-548i hsa-miR-4659a-5p hsa-miR-2861 hsa-miR-646 hsa-miR-127-5p hsa-miR-376a-3p hsa-miR-6516-3p
hsa-miR-548aq-3p hsa-miR-367-3p hsa-miR-7847-3p hsa-miR-324-5p hsa-miR-4736 hsa-miR-30c-5p hsa-miR-6860 hsa-miR-769-3p hsa-miR-17-5p hsa-miR-548au-5p hsa-miR-3689a-3p hsa-miR-4666a-3p hsa-miR-18a-3p hsa-miR-6819-5p hsa-miR-4325 hsa-miR-374a-5p hsa-miR-6756-3p hsa-miR-548ay-3p hsa-miR-490-3p hsa-miR-4688 hsa-miR-454-5p hsa-miR-30c-1-3p hsa-miR-6883-5p hsa-miR-2052 hsa-miR-2467-3p
hsa-miR-6829-3p hsa-miR-548at-3p hsa-miR-6778-5p hsa-miR-342-3p hsa-miR-3117-5p hsa-miR-548c-3p hsa-miR-489-3p hsa-miR-8063 hsa-miR-6771-5p hsa-miR-6508-3p hsa-miR-6739-5p hsa-miR-92a-3p hsa-miR-374b-5p hsa-miR-1307-3p hsa-miR-3689b-3p hsa-miR-4428 hsa-miR-802 hsa-miR-4769-5p hsa-miR-7156-5p hsa-miR-4495 hsa-miR-4690-3p hsa-miR-3174 hsa-miR-1262 hsa-miR-5701 hsa-miR-920
hsa-miR-8066 hsa-miR-7157-5p hsa-miR-29b-1-5p hsa-miR-4726-5p hsa-miR-541-3p hsa-miR-3183 hsa-miR-7703 hsa-miR-3165 hsa-miR-944 hsa-miR-410-3p hsa-miR-10a-5p hsa-miR-6733-5p hsa-miR-183-3p hsa-miR-526b-3p hsa-miR-5590-5p hsa-miR-544a hsa-miR-6893-5p hsa-miR-4745-5p hsa-miR-324-3p hsa-miR-6513-5p hsa-miR-4708-5p hsa-miR-1-3p hsa-miR-3155b hsa-miR-548y hsa-miR-4766-5p
hsa-miR-3911 hsa-miR-570-3p hsa-miR-4759 hsa-miR-6858-3p hsa-miR-4760-5p hsa-miR-518a-5p hsa-miR-4465 hsa-miR-6749-5p hsa-miR-7114-5p hsa-miR-877-5p hsa-miR-7-1-3p hsa-miR-145-3p hsa-miR-4677-5p hsa-miR-567 hsa-miR-4679 hsa-miR-1281 hsa-miR-320a-3p hsa-miR-31-5p hsa-miR-6883-3p hsa-miR-6849-3p hsa-miR-218-5p hsa-miR-125b-5p hsa-miR-6741-3p hsa-miR-6739-3p hsa-miR-6774-5p
hsa-miR-1468-3p hsa-miR-3140-3p hsa-miR-5193 hsa-miR-4273 hsa-miR-6840-3p hsa-miR-924 hsa-miR-3929 hsa-miR-141-5p hsa-miR-769-5p hsa-miR-34a-5p hsa-miR-599 hsa-miR-6873-5p hsa-miR-193b-3p hsa-miR-6769b-3p hsa-miR-520c-5p hsa-miR-6077 hsa-miR-4685-5p hsa-miR-3651 hsa-miR-30c-2-3p hsa-miR-519d-3p hsa-miR-548ar-5p hsa-miR-1915-3p hsa-miR-2053 hsa-miR-340-5p hsa-miR-3155a
hsa-miR-6512-3p hsa-miR-3976 hsa-miR-527 hsa-miR-548f-5p hsa-miR-4330 hsa-miR-1273h-5p hsa-miR-5189-5p hsa-miR-6089 hsa-miR-4789-5p hsa-miR-211-3p hsa-miR-548g-5p hsa-miR-7113-5p hsa-miR-106b-5p hsa-miR-548x-5p hsa-miR-4477a hsa-miR-6778-3p hsa-miR-4491 hsa-miR-3162-3p hsa-miR-4680-5p hsa-let-7b-5p hsa-miR-6837-5p hsa-miR-193a-3p hsa-miR-5696 hsa-miR-508-5p hsa-miR-495-3p
hsa-miR-509-3-5p hsa-miR-5001-3p hsa-miR-4481 hsa-miR-6777-3p hsa-miR-6511b-5p hsa-miR-300 hsa-miR-4485-5p hsa-miR-676-3p hsa-miR-484 hsa-miR-6799-5p hsa-miR-4516 hsa-miR-4717-5p hsa-miR-4422 hsa-miR-8061 hsa-miR-4468 hsa-miR-4482-3p hsa-miR-660-3p hsa-miR-4767 hsa-miR-1208 hsa-miR-194-3p hsa-miR-4478 hsa-miR-1285-3p hsa-miR-548h-5p hsa-miR-181b-5p hsa-miR-4517
hsa-miR-548ab hsa-miR-186-5p hsa-miR-505-5p hsa-miR-4638-5p hsa-miR-548am-3p hsa-miR-4659b-5p hsa-miR-203b-5p hsa-miR-497-5p hsa-miR-92b-3p hsa-miR-4294 hsa-miR-5689 hsa-miR-665 hsa-miR-5009-3p hsa-miR-642b-3p hsa-miR-5590-3p hsa-miR-23b-5p hsa-miR-4695-5p hsa-miR-1284 hsa-miR-6747-3p hsa-miR-3148 hsa-miR-7111-3p hsa-miR-642a-3p hsa-miR-483-3p hsa-miR-6792-3p hsa-miR-6516-5p
hsa-miR-766-3p hsa-miR-4452 hsa-miR-145-5p hsa-miR-1306-5p hsa-miR-661 hsa-miR-6856-5p hsa-miR-329-3p hsa-miR-2355-3p hsa-miR-10b-5p hsa-miR-548ap-5p hsa-miR-149-5p hsa-miR-520d-5p hsa-miR-93-5p hsa-miR-6511a-5p hsa-miR-548as-5p hsa-miR-520g-5p hsa-miR-5571-5p hsa-miR-6838-5p hsa-miR-6501-3p hsa-miR-212-5p hsa-miR-7843-3p hsa-miR-4469 hsa-miR-6836-3p hsa-miR-548j-5p hsa-miR-8055
hsa-miR-103a-3p hsa-miR-409-3p hsa-miR-4786-5p hsa-miR-548aq-5p hsa-miR-580-5p hsa-miR-6743-5p hsa-miR-576-3p hsa-miR-548ah-3p hsa-miR-299-3p hsa-miR-4460 hsa-miR-3161 hsa-miR-3649 hsa-miR-6779-5p hsa-miR-4772-3p hsa-miR-548o-5p hsa-miR-3682-3p hsa-miR-548am-5p hsa-miR-6758-5p hsa-miR-124-3p hsa-miR-6833-5p hsa-miR-4314 hsa-miR-548c-5p hsa-miR-563 hsa-miR-570-5p hsa-miR-3941
hsa-miR-1827 hsa-miR-23a-5p hsa-miR-1910-3p hsa-let-7g-3p hsa-let-7d-3p hsa-miR-6785-5p hsa-miR-4504 hsa-miR-7106-5p hsa-miR-766-5p hsa-miR-6735-3p hsa-miR-5186 hsa-miR-3120-3p hsa-miR-6888-5p hsa-miR-522-5p hsa-miR-498-5p hsa-miR-5703 hsa-miR-140-5p hsa-miR-4691-5p hsa-miR-142-5p hsa-miR-545-3p hsa-miR-3665 hsa-miR-548bb-5p hsa-miR-559 hsa-miR-4457 hsa-miR-1277-5p
hsa-miR-3176 hsa-miR-5093 hsa-miR-93-3p hsa-miR-548e-5p hsa-miR-4665-3p hsa-miR-6827-5p hsa-miR-4652-3p hsa-miR-664b-3p hsa-miR-4475 hsa-miR-302a-5p hsa-miR-767-5p hsa-miR-5100 hsa-miR-6791-3p hsa-miR-1225-3p hsa-miR-4743-5p hsa-miR-4768-3p hsa-miR-4537 hsa-miR-106a-5p hsa-miR-4456 hsa-miR-562 hsa-miR-628-3p hsa-miR-377-5p hsa-miR-5692c hsa-miR-6090 hsa-miR-548aj-3p
hsa-miR-6742-3p hsa-miR-6872-3p hsa-miR-941 hsa-miR-15a-3p hsa-miR-4531 hsa-miR-548a-5p hsa-let-7c-5p hsa-miR-627-3p hsa-miR-4657 hsa-miR-107 hsa-miR-612 hsa-miR-518f-5p hsa-miR-935 hsa-miR-654-5p hsa-miR-3153 hsa-miR-192-5p hsa-miR-5688 hsa-miR-7159-3p hsa-miR-486-5p hsa-miR-501-3p hsa-miR-6764-5p hsa-miR-548p hsa-miR-7-2-3p hsa-miR-5685 hsa-miR-376c-3p
hsa-miR-3609 hsa-miR-3130-3p hsa-miR-4432 hsa-miR-3923 hsa-miR-1272 hsa-miR-5692b hsa-miR-6731-5p hsa-miR-3924 hsa-miR-424-5p hsa-miR-2278 hsa-miR-5582-3p hsa-miR-6086 hsa-miR-5591-5p hsa-miR-137-3p hsa-miR-6124 hsa-miR-5572 hsa-miR-3908 hsa-miR-500a-3p hsa-miR-584-5p hsa-miR-4648 hsa-miR-6823-5p hsa-miR-222-3p hsa-let-7a-2-3p hsa-miR-887-5p hsa-miR-4433a-3p
hsa-miR-542-3p hsa-miR-6074 hsa-miR-6808-5p hsa-miR-1908-3p hsa-miR-5692a hsa-miR-524-5p hsa-miR-7977 hsa-miR-30b-3p hsa-miR-548w hsa-miR-183-5p hsa-miR-450a-1-3p hsa-miR-19a-5p hsa-miR-548ae-3p hsa-miR-548ac hsa-miR-4661-5p hsa-miR-196a-3p hsa-miR-5704 hsa-miR-5580-3p hsa-miR-19b-2-5p hsa-miR-6892-5p hsa-miR-548n hsa-miR-548j-3p hsa-miR-4326 hsa-miR-150-5p hsa-miR-1180-3p
hsa-miR-6788-5p hsa-miR-3190-5p hsa-miR-4434 hsa-miR-3689c hsa-miR-4252 hsa-miR-504-5p hsa-miR-6856-3p hsa-miR-6718-5p hsa-miR-6884-5p hsa-miR-548b-5p hsa-miR-223-5p hsa-miR-6830-5p hsa-miR-27b-3p hsa-miR-190a-3p hsa-miR-205-3p hsa-miR-575 hsa-miR-548ai hsa-miR-6760-5p hsa-miR-504-3p hsa-miR-1914-5p hsa-miR-3180-5p hsa-let-7f-1-3p hsa-miR-548ae-5p hsa-miR-664a-3p hsa-miR-7151-3p
hsa-miR-1238-5p hsa-miR-3190-3p hsa-let-7e-5p hsa-miR-8085 hsa-miR-526a-5p hsa-miR-548aj-5p hsa-miR-502-3p hsa-miR-4668-5p hsa-miR-579-3p hsa-miR-101-5p hsa-miR-98-3p hsa-miR-297 hsa-miR-5195-3p hsa-miR-15b-5p hsa-miR-939-3p hsa-miR-577 hsa-miR-3166 hsa-miR-1227-3p hsa-miR-5584-5p hsa-miR-363-3p hsa-miR-1343-3p hsa-miR-8080 hsa-let-7a-3p hsa-miR-758-5p hsa-let-7b-3p
hsa-miR-15a-5p hsa-miR-877-3p hsa-miR-1233-5p hsa-miR-4649-3p hsa-miR-19b-1-5p hsa-miR-149-3p hsa-miR-4722-3p hsa-miR-650 hsa-miR-4796-3p
